Organism: Homo sapiens
Source: ChEA3 tissue library, cervix
Content: genes co-expressed with the factor in samples of this tissue

Co-expressed genes (300):
AC069542.1 AC090498.1 CD300E CLEC4D COX17 GPR84 HLA-DMA RPL36A-HNRNPH2 KMO ZNG1B ATAD3C NEUROD2 CLEC4E TFEC AC016739.2 CD58 FCER1G LPXN APOC1 RNASE6 CTB-63M22.1 C1orf54 KGD4 TYROBP SINHCAFP3
RP11-1046B16.1 COXFA4 EIF1B AC073055.2 LY96 SELENOK TNFAIP6 ZPR1 PIK3AP1 AL513523.1 AL513523.2 PNPLA8 FPR3 APOBEC3D MAFF AQP9 IAH1 BMPR1B TANK CYBB RP11-706O15.8 RP11-48B14.1 COX7A2 RPL24P2 SS18L2
GPR183 KCNJ2 AC006386.1 AC012005.1 CTSS LAMTOR3 SEC61G ARHGAP15 RPL34 COMMD6 CLEC12A RALYL SLAMF7 SLC9A4 LCP1 ATP5PF CCRL2 RP11-405L18.4 CD86 SPP1 KLHL6 ADAMDEC1 CCNH IL2RG RP11-139K1.2
AIF1 IGSF6 ADAM28 CLEC5A CHURC1-FNTB MTND1P23 BCL2A1 PLEK AC091633.2 NEDD4L FGF23 RP11-809N15.3 APOC2 EREG TNIP3 CD48 CCL3 CD53 LPAR4 BST1 CAMK2B SNX10 MTRNR2L3 RUNX3 Z97634.3
ATP5MG LCMT2 PSTPIP2 RNF181 LY86 CD52 TNFAIP8 PILRA LYN CCL22 EVI2A RP11-244J10.1 LRRC69 SERPINB9 RIT1 RPL3P4 SIGLEC15 RP11-382D8.5 MARCO LIMS1 MILR1 TMEM50B RP11-745O10.4 NCF2 C9orf72
XCL2 ITGAX HCST IFI30 ANKRD12 IL1RN RHBG FCGR3A S100B HAMP RGS1 RASGEF1B TREM1 GIMAP4 DNAJC15 ADGRE3 PLGRKT LILRA3 CD36 PLAC8 HLA-DRB3 COXFA4L3 CTD-2521M24.4 ING3 NPC2
CARD16 RP3-455J7.3 CMTM7 FCAR RPL21P131 RP11-346I3.2 CYTIP DBI ATG3 CCL4 ATP5F1A S100A12 RPL39L CD28 MS4A6A LCP2 SAMSN1 HAVCR2 MS4A4A MRPL33 MGST2 MS4A7 GLRX CCR7 LGALS2
IL1B AHDC1 ARHGDIB CD163 NOL7 RNF141 P2RX4 CCR5 ZNF90 ZNF684 TLR4 CH17-8C20.5 DOCK2 RPL31P11 PTPRE TLR2 CCL3L3 CYP4F8 SPIB RP5-859M6.1 PLAUR OSER1 RP11-570L14.1 PIK3R5 TMSB4XP4
GMFG SEM1 HLA-DPB1 AC016708.2 SDHD SRP19 LILRA2 TPRKB HPSE RBX1 CLEC7A PTPRC MARCHF1 ANKRD22 MPP1 ATP5F1E SCAPER RABGEF1 ZNG1E LYZ CLIC2 MRPS14 FERMT3 RPL36AL SLAMF1
CD83 DNAJC5B ELOC SERPINA1 CD84 HLA-DRA RPL10P3 AL353898.1 SDCCAG8 AC005480.1 CASP1 NLRP3 NPL RPL24P4 RNMT DAPP1 CPB1 MRPS18C TPMT NFKBID MRPS33 IL7R MAP3K13 LYSET RP11-49K24.6
FCGR2B CREM HLA-DPA1 NDUFA6 HCK GIMAP1 HLA-DRB1 VPS29 TBXAS1 C1orf162 BCL2L15 VSIG4 MRPL57 CASP5 USP8 CCDC152 LSM5 ATOX1 IRF8 MRPS36P1 CTD-2287O16.1 CXCL14 CKLF-CMTM1 CWC25 ZNF302
LRRC56 COMMD10 UQCR10 FCHO2 CD3D SRRM1 MMP9 SLC7A7 ARHGAP25 NSRP1 GTF2H5 RPS18P12 LSM3 C3AR1 CHI3L2 TBC1D30 RP11-864N7.2 LIPN CD4 RP11-7F17.1 TMEM35B ATP5F1EP2 COX6C ABRACL LILRA1

Transcription factor: ZNF706 (zinc finger protein 706)
